Ganglioside GT1b (d18:1/16:0)
Homo sapiens, Harmonizome dataset HMDB Metabolites of Enzymes

Link: http://www.hmdb.ca/metabolites/HMDB11979
Set type: metabolite
Association: protein-metabolite associations by manual literature curation
Measurement: association by literature curation

Genes (39):
GBA2 PIGL PLEKHA8 PIGW LBP PIGP GLTPD2 CD1B GLTP PLEKHA8P1 B3GNT5 PIGM PIGV CD1E PIGC PIGB PIGA PIGU PIGQ NPC2 PIGZ PIGH PIGX GPAA1 GBGT1
PIGO CD1D PIGF CD1C PIGN GM2A B3GALT5 PIGT CD1A PIGS PIGG PIGY CPTP PIGK
